# UAAUAUC

Organism: Homo sapiens
Source: miEAA, miRBase Seed family mature

microRNAs (1):
- hsa-miR-889-3p
